Organism: Saccharomyces cerevisiae S288C
Source: Saccharomyces Genome Database phenotype annotations

Genes whose perturbation gives this phenotype (1):
- YBL036C (pyridoxal phosphate homeostasis protein): null, classical genetics, ethanol PMID:37451483; null, classical genetics, oleate PMID:37451483

Phenotype: chemical compound accumulation: decreased (pyridoxal)
Parent terms: is a chemical compound accumulation: decreased
